Organism: Saccharomyces cerevisiae S288C
Source: Gene Ontology annotations
Aspect: biological process
Evidence codes: IMP mutant phenotype

Genes annotated directly (1):
- VPS1 (dynamin-like GTPase VPS1): involved in, IMP PMID:25772449

GO term: vesicle scission involved in endocytosis
The membrane scission process that is the final step in the formation of an endocytic vesicle: separation from the plasma membrane.
Identifier: GO:0099051
Parent terms: is a vesicle scission; part of endocytosis
